Organism: Macaca mulatta
Source: Gene Ontology annotations
Aspect: biological process
Evidence codes: IEA electronic annotation

Genes annotated directly (2):
- SLC12A6 (solute carrier family 12 member 6): involved in, IEA
- TRPV4 (transient receptor potential cation channel subfamily V member 4): involved in, IEA

GO term: cellular hypotonic salinity response
Any process that results in a change in state or activity of a cell (in terms of movement, secretion, enzyme production, gene expression, etc.) as a result of detection of, or exposure to, a decrease in the concentration of salt (particularly but not exclusively sodium and chloride ions) in the environment.
Identifier: GO:0071477
Synonyms: cellular response to hypotonic salt stress
Parent terms: is a hypotonic salinity response; is a cellular response to salt stress; is a cellular hypotonic response
